Organism: Drosophila melanogaster
Source: FlyBase phenotype annotations (phenotypic class, or the anatomical structure affected)
Aspect: phenotypic class

Genes whose perturbation gives this phenotype (1):
- ovo (ovo): ovo<D1> (adult stage, nutrition conditional) PMID:37941770

Further genes annotated to more specific terms (18):
- vvl (ventral veins lacking)
- fh (frataxin)
- Sgsf (Salivary gland-derived secreted factor)
- Gpdh1 (Glycerol-3-phosphate dehydrogenase 1)
- Esyt2 (Extended synaptotagmin-like protein 2)
- RNaseZ (Ribonuclease Z)
- Myc (Myc)
- mir-137 (mir-137 stem loop)
- Erk7 (Extracellularly regulated kinase 7)
- Ptth (Prothoracicotropic hormone)
- Sirt6 (Sirtuin 6)
- ERp44 (Endoplasmic reticulum protein 44)
- scat (scattered)
- sei (seizure)
- Spt5 (Spt5)
- Sting (sting)
- Srrm234 (Serine-arginine repetitive matrix 2/3/4)
- tra (transformer)

Phenotype: abnormal body weight
Phenotype that is any abnormality in body weight compared to identically raised wild-type controls.
Identifier: FBcv:0007504
Parent terms: is a phenotype
Child terms with annotated genes: increased body weight (9); decreased body weight (10)
